Zfp64 (zinc finger protein 64)
Mus musculus, RegNetwork

Targets (5):
Gtf2a1, Zfp64, Notch1, Runx2, Med16
